# hepatocellular carcinoma (part 2 of 2)

Organism: Danio rerio
Source: Alliance of Genome Resources disease annotations
Evidence codes: IEA electronic annotation; TAS traceable author statement

A liver carcinoma that has material basis in undifferentiated hepatocytes and located in the liver.

Associated genes, continued:
- kdm5c (lysine demethylase 5C): marker via orthology, IEA based on KDM5C (Hsa)
- kdm6a: implicated via orthology, IEA based on KDM6A (Hsa)
- kdm6al: implicated via orthology, IEA based on KDM6A (Hsa)
- kdr (kinase insert domain receptor (a type III receptor tyrosine kinase)): marker via orthology, IEA based on KDR (Hsa) | implicated via orthology, IEA based on KDR (Hsa)
- kif1b: marker via orthology, IEA based on KIF1B (Hsa) | implicated via orthology, IEA based on KIF1B (Hsa)
- klf4: implicated via orthology, IEA based on KLF4 (Hsa) | marker via orthology, IEA based on KLF4 (Hsa)
- kmt2ba: implicated via orthology, IEA based on KMT2B (Hsa)
- kmt2bb: implicated via orthology, IEA based on KMT2B (Hsa)
- kras: marker via orthology, IEA based on KRAS (Hsa)
- krt18a.1 (keratin 18a, tandem duplicate 1): implicated via orthology, IEA based on Krt18 (Mmu)
- krt18b: implicated via orthology, IEA based on Krt18 (Mmu)
- lect2.1: implicated via orthology, IEA based on LECT2 (Hsa) | marker via orthology, IEA based on LECT2 (Hsa)
- lect2.2: marker via orthology, IEA based on LECT2 (Hsa) | implicated via orthology, IEA based on LECT2 (Hsa)
- lectin: marker via orthology, IEA based on REG3A (Hsa)
- lepa: marker via orthology, IEA based on LEP (Hsa), Lep (Rno) | implicated via orthology, IEA based on LEP (Hsa), Lep (Rno)
- lepb: implicated via orthology, IEA based on LEP (Hsa) | marker via orthology, IEA based on LEP (Hsa)
- lepr: implicated via orthology, IEA based on LEPR (Hsa)
- lpar1: implicated via orthology, IEA based on Lpar1 (Rno)
- lrp1ba: implicated via orthology, IEA based on LRP1B (Hsa)
- lrp1bb (low density lipoprotein receptor-related protein 1Bb): implicated via orthology, IEA based on LRP1B (Hsa)
- lztr1 (leucine zipper like post translational regulator 1): implicated via orthology, IEA based on LZTR1 (Hsa)
- map2k2a: marker via orthology, IEA based on MAP2K2 (Hsa); IEA based on Map2k2 (Rno)
- map2k2b: marker via orthology, IEA based on MAP2K2 (Hsa); IEA based on Map2k2 (Rno)
- map2k4a: marker via orthology, IEA based on MAP2K4 (Hsa)
- map2k4b: marker via orthology, IEA based on MAP2K4 (Hsa)
- map3k1: marker via orthology, IEA based on MAP3K1 (Hsa)
- map4k4: implicated via orthology, IEA based on MAP4K4 (Hsa)
- mapk1: marker via orthology, IEA based on MAPK1 (Hsa)
- mapk8a: marker via orthology, IEA based on MAPK8 (Hsa)
- mapk8b: marker via orthology, IEA based on MAPK8 (Hsa)
- mbl2 (mannose binding lectin 2): marker via orthology, IEA based on MBL2 (Hsa) | implicated via orthology, IEA based on MBL2 (Hsa)
- mcm7: marker via orthology, IEA based on MCM7 (Hsa)
- mcm9: implicated via orthology, IEA based on Mcm9 (Mmu)
- mdm2: implicated via orthology, IEA based on MDM2 (Hsa)
- met: marker via orthology, IEA based on MET (Hsa); IEA based on MET (Hsa), Met (Rno) | implicated via orthology, IEA based on MET (Hsa)
- mhc1uba: marker via orthology, IEA based on AZGP1 (Hsa), HFE (Hsa); IEA based on Azgp1 (Rno) | implicated via orthology, IEA based on HFE (Hsa)
- mhc1uma: marker via orthology, IEA based on AZGP1 (Hsa), HFE (Hsa) | implicated via orthology, IEA based on HFE (Hsa)
- mhc1zba: implicated via orthology, IEA based on HFE (Hsa) | marker via orthology, IEA based on AZGP1 (Hsa), HFE (Hsa)
- mhc1zca: marker via orthology, IEA based on AZGP1 (Hsa), HFE (Hsa) | implicated via orthology, IEA based on HFE (Hsa)
- mhc1zda: implicated via orthology, IEA based on HFE (Hsa) | marker via orthology, IEA based on AZGP1 (Hsa), HFE (Hsa)
- mhc1zea: marker via orthology, IEA based on AZGP1 (Hsa), HFE (Hsa) | implicated via orthology, IEA based on HFE (Hsa)
- mhc1zfa: marker via orthology, IEA based on AZGP1 (Hsa), HFE (Hsa) | implicated via orthology, IEA based on HFE (Hsa)
- mhc1zja: marker via orthology, IEA based on AZGP1 (Hsa), HFE (Hsa) | implicated via orthology, IEA based on HFE (Hsa)
- mhc2d8.45b1 (major histocompatibility complex class II d8.45b1): implicated via orthology, IEA based on HLA-DQB1 (Hsa)
- mhc2daa: implicated via orthology, IEA based on HLA-DQA1 (Hsa)
- mhc2dab (major histocompatibility complex class II DAB gene): implicated via orthology, IEA based on HLA-DQB1 (Hsa)
- mhc2dbb: implicated via orthology, IEA based on HLA-DQB1 (Hsa)
- mhc2dcb: implicated via orthology, IEA based on HLA-DQB1 (Hsa)
- mhc2dga: implicated via orthology, IEA based on HLA-DPA1 (Hsa); IEA based on HLA-DQA1 (Hsa)
- mhc2dgb: implicated via orthology, IEA based on HLA-DQB1 (Hsa)
- mir122: implicated via orthology, IEA based on MIR122 (Hsa) | marker via orthology, IEA based on MIR122 (Hsa)
- mir146a: implicated via orthology, IEA based on MIR146A (Hsa)
- mir196a-1: implicated via orthology, IEA based on MIR196A2 (Hsa)
- mir196c: implicated via orthology, IEA based on MIR196A2 (Hsa)
- mir200b: marker via orthology, IEA based on MIR200B (Hsa)
- mir223: marker via orthology, IEA based on MIR223 (Hsa)
- mpx: implicated via orthology, IEA based on MPO (Hsa)
- mt-co1: implicated via orthology, IEA based on Mt-co1 (Rno)
- mt-nd5: marker via orthology, IEA based on Mt-nd5 (Rno)
- mtdha: implicated via orthology, IEA based on MTDH (Hsa)
- mtdhb: implicated via orthology, IEA based on MTDH (Hsa)
- mthfd2: marker via orthology, IEA based on Mthfd2 (Rno)
- mthfr: implicated via orthology, IEA based on MTHFR (Hsa)
- mtor: marker via orthology, IEA based on MTOR (Hsa)
- mtrr: implicated via orthology, IEA based on MTRR (Hsa)
- myca: marker via orthology, IEA based on MYC (Hsa); IEA based on Myc (Rno) | implicated via orthology, IEA based on MYC (Hsa), Myc (Mmu), Myc (Rno)
- mycb: marker via orthology, IEA based on Myc (Rno); IEA based on MYC (Hsa) | implicated via orthology, IEA based on MYC (Hsa), Myc (Mmu), Myc (Rno)
- myd88: marker via orthology, IEA based on MYD88 (Hsa), Myd88 (Rno) | implicated via orthology, IEA based on MYD88 (Hsa)
- neil3: marker via orthology, IEA based on NEIL3 (Hsa)
- nf2a: implicated via orthology, IEA based on NF2 (Hsa) | marker via orthology, IEA based on NF2 (Hsa)
- nf2b: implicated via orthology, IEA based on NF2 (Hsa) | marker via orthology, IEA based on NF2 (Hsa)
- nfe2l1a (nfe2 like bZIP transcription factor 1a): implicated via orthology, IEA based on Nfe2l1 (Mmu)
- nfe2l1b: implicated via orthology, IEA based on Nfe2l1 (Mmu)
- nfe2l2a (nfe2 like bZIP transcription factor 2a): implicated via orthology, IEA based on NFE2L2 (Hsa)
- nfe2l2b (nfe2 like bZIP transcription factor 2b): implicated via orthology, IEA based on NFE2L2 (Hsa)
- nfkb1 (nuclear factor of kappa light polypeptide gene enhancer in B-cells 1): implicated via orthology, IEA based on NFKB1 (Hsa)
- nfkbiaa: implicated via orthology, IEA based on NFKBIA (Hsa)
- nfkbiab: implicated via orthology, IEA based on NFKBIA (Hsa)
- nkx3-1: marker via orthology, IEA based on NKX3-1 (Hsa)
- nlrc5: marker via orthology, IEA based on NLRC5 (Hsa)
- nos2a: marker via orthology, IEA based on Nos2 (Rno)
- nos2b: marker via orthology, IEA based on Nos2 (Rno)
- nr1h4: marker via orthology, IEA based on NR1H4 (Hsa) | implicated via orthology, IEA based on NR1H4 (Hsa), Nr1h4 (Mmu)
- nras: implicated via orthology, IEA based on NRAS (Hsa)
- nrg1: marker via orthology, IEA based on NRG1 (Hsa)
- nrp1a: marker via orthology, IEA based on NRP1 (Hsa)
- nrp1b: marker via orthology, IEA based on NRP1 (Hsa)
- nuf2: marker via orthology, IEA based on NUF2 (Hsa)
- otc: marker via orthology, IEA based on OTC (Hsa)
- pafah1b1a: marker via orthology, IEA based on PAFAH1B1 (Hsa)
- pafah1b1b: marker via orthology, IEA based on PAFAH1B1 (Hsa)
- pcna (proliferating cell nuclear antigen): marker via orthology, IEA based on Pcna (Rno)
- pdgfc: implicated via orthology, IEA based on PDGFC (Hsa)
- pdgfrl: implicated via orthology, IEA based on PDGFRL (Hsa)
- pfas: marker via orthology, IEA based on PFAS (Hsa)
- pfn2a: marker via orthology, IEA based on PFN2 (Hsa)
- pfn2b: marker via orthology, IEA based on PFN2 (Hsa)
- phf6: marker via orthology, IEA based on PHF6 (Hsa)
- pik3ca: implicated via orthology, IEA based on PIK3CA (Hsa) | marker via orthology, IEA based on Pik3ca (Rno)
- pik3cb (phosphatidylinositol-4,5-bisphosphate 3-kinase, catalytic subunit beta): marker via orthology, IEA based on Pik3cb (Rno)
- pik3r1 (phosphoinositide-3-kinase, regulatory subunit 1 (alpha)): marker via orthology, IEA based on Pik3r1 (Rno)
- pik3r2: marker via orthology, IEA based on Pik3r2 (Rno)
- pik3r3a: marker via orthology, IEA based on Pik3r3 (Rno)
- pik3r3b: marker via orthology, IEA based on Pik3r3 (Rno)
- pinx1: implicated via orthology, IEA based on PINX1 (Hsa)
- plaua: implicated via orthology, IEA based on Plau (Mmu)
- plaub: implicated via orthology, IEA based on Plau (Mmu)
- plcg1: implicated via orthology, IEA based on PLCG1 (Hsa)
- plk4: marker via orthology, IEA based on PLK4 (Hsa)
- plod3 (procollagen-lysine, 2-oxoglutarate 5-dioxygenase 3): marker via orthology, IEA based on PLOD3 (Hsa)
- pnpla3: implicated via orthology, IEA based on PNPLA3 (Hsa)
- polg (polymerase (DNA directed), gamma): implicated via orthology, IEA based on POLG (Hsa)
- pon1: marker via orthology, IEA based on PON1 (Hsa)
- pot1: implicated via orthology, IEA based on POT1 (Hsa)
- pparaa: implicated via orthology, IEA based on PPARA (Hsa), Ppara (Rno)
- pparab: implicated via orthology, IEA based on PPARA (Hsa), Ppara (Rno)
- pparg: marker via orthology, IEA based on PPARG (Hsa)
- ppat: marker via orthology, IEA based on Ppat (Rno)
- ppp1r9a: marker via orthology, IEA based on Ppp1r9a (Rno)
- ppp1r9ba: marker via orthology, IEA based on PPP1R9B (Hsa)
- ppp1r9bb: marker via orthology, IEA based on PPP1R9B (Hsa)
- prdm1a: marker via orthology, IEA based on PRDM1 (Hsa)
- prdm1b: marker via orthology, IEA based on PRDM1 (Hsa)
- prdm1c: marker via orthology, IEA based on PRDM1 (Hsa)
- prex2: marker via orthology, IEA based on PREX2 (Hsa)
- prl (prolactin): marker via orthology, IEA based on PRL (Hsa)
- prl2: marker via orthology, IEA based on PRL (Hsa)
- ptch1: marker via orthology, IEA based on PTCH1 (Hsa)
- ptena: implicated via orthology, IEA based on Pten (Mmu) | marker via orthology, IEA based on PTEN (Hsa); IEA based on PTEN (Hsa), Pten (Rno)
- ptenb (phosphatase and tensin homolog B): marker via orthology, IEA based on PTEN (Hsa), Pten (Rno); IEA based on PTEN (Hsa) | implicated via orthology, IEA based on Pten (Mmu)
- ptgs2a (prostaglandin-endoperoxide synthase 2a): marker via orthology, IEA based on PTGS2 (Hsa), Ptgs2 (Rno); IEA based on PTGS2 (Hsa) | implicated via orthology, IEA based on PTGS2 (Hsa)
- ptgs2b: marker via orthology, IEA based on PTGS2 (Hsa), Ptgs2 (Rno); IEA based on PTGS2 (Hsa) | implicated via orthology, IEA based on PTGS2 (Hsa)
- ptk2aa: implicated via orthology, IEA based on Ptk2 (Rno)
- ptk2ab: implicated via orthology, IEA based on Ptk2 (Rno)
- ptpn13 (protein tyrosine phosphatase non-receptor type 13): implicated via orthology, IEA based on PTPN13 (Hsa)
- rac1a: marker via orthology, IEA based on RAC1 (Hsa)
- rac1b: marker via orthology, IEA based on RAC1 (Hsa)
- rad21a: implicated via orthology, IEA based on RAD21 (Hsa) | marker via orthology, IEA based on RAD21 (Hsa)
- rad21b: marker via orthology, IEA based on RAD21 (Hsa) | implicated via orthology, IEA based on RAD21 (Hsa)
- rad52: marker via orthology, IEA based on RAD52 (Hsa) | implicated via orthology, IEA based on RAD52 (Hsa)
- rb1: marker via orthology, IEA based on Rb1 (Rno)
- rbm10: marker via orthology, IEA based on RBM10 (Hsa)
- recql: implicated via orthology, IEA based on RECQL (Hsa) | marker via orthology, IEA based on RECQL (Hsa)
- rgn (regucalcin): marker via orthology, IEA based on Rgn (Rno)
- rictora: marker via orthology, IEA based on RICTOR (Hsa)
- rictorb: marker via orthology, IEA based on RICTOR (Hsa)
- rit1: implicated via orthology, IEA based on RIT1 (Hsa)
- rnf6 (ring finger protein (C3H2C3 type) 6): marker via orthology, IEA based on RNF6 (Hsa)
- runx1: marker via orthology, IEA based on RUNX1 (Hsa)
- runx3: marker via orthology, IEA based on RUNX3 (Hsa)
- ryr3: implicated via orthology, IEA based on RYR3 (Hsa)
- sardh: marker via orthology, IEA based on SARDH (Hsa)
- sart1: implicated via orthology, IEA based on Sart1 (Mmu)
- sav1 (salvador family WW domain containing protein 1): implicated via orthology, IEA based on Sav1 (Mmu)
- serpinf1: marker via orthology, IEA based on SERPINF1 (Hsa)
- sf3b1: implicated via orthology, IEA based on SF3B1 (Hsa) | marker via orthology, IEA based on SF3B1 (Hsa)
- sf3b4: marker via orthology, IEA based on SF3B4 (Hsa); IEA based on SF3B4 (Hsa), Sf3b4 (Rno) | implicated via orthology, IEA based on SF3B4 (Hsa)
- shc1: marker via orthology, IEA based on Shc1 (Rno)
- si:busm1-194e12.8: implicated via orthology, IEA based on HLA-DPA1 (Hsa); IEA based on HLA-DQA1 (Hsa)
- si:ch211-125e6.11: marker via orthology, IEA based on REG3A (Hsa)
- si:ch211-125e6.14: marker via orthology, IEA based on REG3A (Hsa)
- si:ch211-125e6.5: marker via orthology, IEA based on REG3A (Hsa)
- si:ch211-241b2.5: marker via orthology, IEA based on CD274 (Hsa)
- si:ch73-236c18.3: marker via orthology, IEA based on GGT1 (Hsa)
- si:ch73-383l1.1: implicated via orthology, IEA based on ERBB4 (Hsa)
- si:ch73-59p9.2: marker via orthology, IEA based on GGT1 (Hsa)
- si:dkey-222h21.12: marker via orthology, IEA based on GGT1 (Hsa)
- si:dkey-239j18.2: implicated via orthology, IEA based on Ctsl (Rno)
- si:dkey-241l7.2: marker via orthology, IEA based on REG3A (Hsa)
- si:dkey-241l7.3: marker via orthology, IEA based on REG3A (Hsa)
- si:dkey-241l7.4: marker via orthology, IEA based on REG3A (Hsa)
- si:dkey-241l7.5: marker via orthology, IEA based on REG3A (Hsa)
- si:dkey-241l7.6: marker via orthology, IEA based on REG3A (Hsa)
- si:dkey-30c15.12: implicated via orthology, IEA based on CDH1 (Hsa), Cdh1 (Rno) | marker via orthology, IEA based on CDH1 (Hsa)
- si:zfos-411a11.2: implicated via orthology, IEA based on CYP2C19 (Hsa); IEA based on CYP2E1 (Hsa)
- six1a: marker via orthology, IEA based on SIX1 (Hsa)
- six1b: marker via orthology, IEA based on SIX1 (Hsa)
- skp2: marker via orthology, IEA based on Skp2 (Rno)
- slc7a5 (solute carrier family 7 member 5): implicated via orthology, IEA based on SLC7A5 (Hsa) | marker via orthology, IEA based on SLC7A5 (Hsa)
- slco1d1: marker via orthology, IEA based on SLCO1B3 (Hsa)
- slco1e1: marker via orthology, IEA based on SLCO1B3 (Hsa)
- slco1f1: marker via orthology, IEA based on SLCO1B3 (Hsa)
- slco1f2: marker via orthology, IEA based on SLCO1B3 (Hsa)
- smad2: implicated via orthology, IEA based on Smad2 (Rno)
- smad4a: marker via orthology, IEA based on SMAD4 (Hsa), Smad4 (Rno); IEA based on SMAD4 (Hsa)
- smad4b: marker via orthology, IEA based on SMAD4 (Hsa), Smad4 (Rno); IEA based on SMAD4 (Hsa)
- smad7: marker via orthology, IEA based on SMAD7 (Hsa)
- smarca4a: implicated via orthology, IEA based on SMARCA4 (Hsa)
- smarcb1a: marker via orthology, IEA based on SMARCB1 (Hsa)
- smarcb1b: marker via orthology, IEA based on SMARCB1 (Hsa)
- smarcc1a: marker via orthology, IEA based on SMARCC1 (Hsa)
- smarcc1b: marker via orthology, IEA based on SMARCC1 (Hsa)
- smc3: implicated via orthology, IEA based on SMC3 (Hsa)
- smg9: marker via orthology, IEA based on SMG9 (Hsa)
- smo: implicated via orthology, IEA based on SMO (Hsa)
- snd1: implicated via orthology, IEA based on SND1 (Hsa)
- snrpe: implicated via orthology, IEA based on SNRPE (Hsa)
- snw1: marker via orthology, IEA based on SNW1 (Hsa)
- soat2: implicated via orthology, IEA based on SOAT2 (Hsa)
- socs1a: marker via orthology, IEA based on Socs1 (Rno) | implicated via orthology, IEA based on SOCS1 (Hsa)
- socs1b: implicated via orthology, IEA based on SOCS1 (Hsa) | marker via orthology, IEA based on Socs1 (Rno)
- sod2: marker via orthology, IEA based on SOD2 (Hsa) | implicated via orthology, IEA based on SOD2 (Hsa)
- spag9a: implicated via orthology, IEA based on SPAG9 (Hsa)
- spag9b: implicated via orthology, IEA based on SPAG9 (Hsa)
- spock1: implicated via orthology, IEA based on SPOCK1 (Hsa)
- spop: implicated via orthology, IEA based on SPOP (Hsa)
- spp1: marker via orthology, IEA based on SPP1 (Hsa) | implicated via orthology, IEA based on SPP1 (Hsa)
- src (SRC proto-oncogene, non-receptor tyrosine kinase): marker via orthology, IEA based on SRC (Hsa), Src (Rno)
- srsf1a: marker via orthology, IEA based on Srsf1 (Rno)
- srsf1b: marker via orthology, IEA based on Srsf1 (Rno)
- srsf2a: marker via orthology, IEA based on SRSF2 (Hsa) | implicated via orthology, IEA based on SRSF2 (Hsa)
- srsf2b: implicated via orthology, IEA based on SRSF2 (Hsa) | marker via orthology, IEA based on SRSF2 (Hsa)
- stat4: implicated via orthology, IEA based on STAT4 (Hsa)
- stat5a: marker via orthology, IEA based on STAT5B (Hsa)
- stat5b: marker via orthology, IEA based on STAT5B (Hsa)
- stc2a: marker via orthology, IEA based on STC2 (Hsa)
- stc2b: marker via orthology, IEA based on STC2 (Hsa)
- stim1a: marker via orthology, IEA based on STIM1 (Hsa)
- stim1b (stromal interaction molecule 1b): marker via orthology, IEA based on STIM1 (Hsa)
- stmn1a: marker via orthology, IEA based on STMN1 (Hsa)
- stmn1b: marker via orthology, IEA based on STMN1 (Hsa)
- tbx3a: marker via orthology, IEA based on TBX3 (Hsa)
- tbx3b: marker via orthology, IEA based on TBX3 (Hsa)
- tek: marker via orthology, IEA based on Tek (Rno)
- tep1: implicated via orthology, IEA based on TEP1 (Hsa)
- tert: implicated via orthology, IEA based on TERT (Hsa) | marker via orthology, IEA based on TERT (Hsa), Tert (Rno)
- tet1: marker via orthology, IEA based on TET1 (Hsa)
- tet2: implicated via orthology, IEA based on TET2 (Hsa) | marker via orthology, IEA based on TET2 (Hsa)
- tfr1a: marker via orthology, IEA based on Tfrc (Rno)
- tfr1b: marker via orthology, IEA based on Tfrc (Rno)
- tgfa: marker via orthology, IEA based on Tgfa (Rno)
- tgfbr2a: marker via orthology, IEA based on Tgfbr2 (Rno)
- tgfbr2b: marker via orthology, IEA based on Tgfbr2 (Rno)
- tlr2: implicated via orthology, IEA based on TLR2 (Hsa)
- tlr3: marker via orthology, IEA based on TLR3 (Hsa)
- tlr4ba: implicated via orthology, IEA based on TLR4 (Hsa) | marker via orthology, IEA based on TLR4 (Hsa)
- tlr9: marker via orthology, IEA based on TLR9 (Hsa)
- tnfa: implicated via orthology, IEA based on TNF (Hsa)
- tnfaip3: marker via orthology, IEA based on TNFAIP3 (Hsa)
- tnfb: implicated via orthology, IEA based on TNF (Hsa)
- tp53: implicated, TAS (zdf1) PMID:31141996; TAS (zdf1) PMID:36292952; TAS (zdf1) PMID:31795276 | implicated via orthology, IEA based on TP53 (Hsa) | marker via orthology, IEA based on Tp53 (Rno)
- tp73: marker via orthology, IEA based on TP73 (Hsa)
- traf7: implicated via orthology, IEA based on TRAF7 (Hsa)
- tsc2: marker via orthology, IEA based on TSC2 (Hsa), Tsc2 (Rno)
- tspy (testis specific protein Y-linked): marker via orthology, IEA based on TSPY1 (Hsa)
- ttk: marker via orthology, IEA based on TTK (Hsa)
- ttr: marker via orthology, IEA based on TTR (Hsa)
- txnipa: implicated via orthology, IEA based on Txnip (Mmu)
- txnipb: implicated via orthology, IEA based on Txnip (Mmu)
- tyms: implicated via orthology, IEA based on TYMS (Hsa)
- uacaa: implicated via orthology, IEA based on Uaca (Mmu)
- uacab: implicated via orthology, IEA based on Uaca (Mmu)
- uri1: implicated via orthology, IEA based on URI1 (Hsa)
- vdra: implicated via orthology, IEA based on VDR (Hsa)
- vdrb: implicated via orthology, IEA based on VDR (Hsa)
- vegfaa: implicated via orthology, IEA based on VEGFA (Hsa) | marker via orthology, IEA based on VEGFA (Hsa), Vegfa (Rno); IEA based on VEGFA (Hsa)
- vegfab: implicated via orthology, IEA based on VEGFA (Hsa) | marker via orthology, IEA based on VEGFA (Hsa), Vegfa (Rno); IEA based on VEGFA (Hsa)
- vegfc (vascular endothelial growth factor c): marker via orthology, IEA based on VEGFC (Hsa)
- vhl: marker via orthology, IEA based on VHL (Hsa)
- vhll: marker via orthology, IEA based on VHL (Hsa)
- wnt2: implicated via orthology, IEA based on WNT2 (Hsa)
- wrap53: marker via orthology, IEA based on WRAP53 (Hsa)
- xpo1a: marker via orthology, IEA based on XPO1 (Hsa)
- xpo1b: implicated via orthology, IEA based on Xpo1 (Rno) | marker via orthology, IEA based on XPO1 (Hsa)
- xrcc1 (X-ray repair complementing 1): implicated via orthology, IEA based on XRCC1 (Hsa)
- ywhabl: marker via orthology, IEA based on YWHAZ (Hsa)
- ywhaz: marker via orthology, IEA based on YWHAZ (Hsa)
- zfhx3a: marker via orthology, IEA based on ZFHX3 (Hsa) | implicated via orthology, IEA based on ZFHX3 (Hsa)
- zfhx3b: implicated via orthology, IEA based on ZFHX3 (Hsa) | marker via orthology, IEA based on ZFHX3 (Hsa)
- zgc:123107: implicated via orthology, IEA based on HLA-DPA1 (Hsa); IEA based on HLA-DQA1 (Hsa)
- zgc:153993: marker via orthology, IEA based on Bax (Rno)
- zgc:172053: marker via orthology, IEA based on REG3A (Hsa)
- zgc:174153: implicated via orthology, IEA based on Ctsl (Rno)
- zgc:174154: implicated via orthology, IEA based on Ctsl (Rno)
- zgc:174855: implicated via orthology, IEA based on Ctsl (Rno)
- zmp:0000001127: implicated via orthology, IEA based on IL12A (Hsa)

Further genes annotated to more specific terms (6):
- ephx1 (epoxide hydrolase 1, microsomal (xenobiotic))
- ephx5 (epoxide hydrolase 5)
- idh1 (isocitrate dehydrogenase (NADP(+)) 1)
- prkacaa (protein kinase, cAMP-dependent, catalytic, alpha, genome duplicate a)
- prkacab (protein kinase, cAMP-dependent, catalytic, alpha, genome duplicate b)
- sprtn (SprT-like N-terminal domain)

Identifier: DOID:684
Synonyms: adult liver cancer; adult liver cancers; HCC; hepatocellular cancer; hepatocellular cancers; hepatocellular carcinomas
Parent terms: is a adenocarcinoma; is a liver carcinoma
Child terms with annotated genes: Ruijs-Aalfs syndrome (1); fibrolamellar carcinoma (7); hepatocellular clear cell carcinoma (6); aflatoxins-related hepatocellular carcinoma (6)
